Gene list: nuclear envelope reassembly (GO:0031468)
Species: Caenorhabditis elegans
Database: WormEnrichr library Coexpression Predicted GO Biological Process 2018
Set type: genes predicted for the term from their co-expression with genes already linked to it

Genes (200):
mes-1, cyp-31A2, wip-1, hrde-1, npp-14, tbc-2, dog-1, K04C1.5, ifet-1, C04B4.2, chin-1, pos-1, cdk-2, num-1, sep-1, eif-2A, cul-3, nos-3, ced-2, acl-8, pup-2, snpc-1.2, K12D12.5, gld-3, gpd-1,
cpg-2, ced-3, zyg-11, cpar-1, crml-1, sqv-1, tbc-20, C17G10.1, sqv-5, F52B5.2, rcor-1, pgap-1, srdf-3, ran-3, par-3, dab-1, msh-6, puf-5, hmp-2, ect-2, marc-3, daf-18, cdt-2, apx-1, sun-1,
hmg-12, chl-1, aka-1, kin-4, ima-1, npp-22, gld-4, T12C9.7, F26F2.7, meg-4, asb-1, cyb-2.1, npp-7, zif-1, usp28, ari-1.4, kars-1, gld-1, kca-1, cgh-1, ife-3, vps-26, T09F3.2, sel-11, mex-6,
icp-1, puf-3, egg-4, usip-1, fsn-1, npp-9, glp-1, polh-1, ufd-3, wee-1.3, rde-3, puf-6, cpb-3, ooc-3, slfl-5, efa-6, atx-3, zipt-7.1, cpb-1, fkb-6, orc-1, dhhc-6, air-1, ptr-2, rme-2,
mrp-4, sup-17, xpf-1, nish-1, rga-3, cpg-1, ikke-1, egg-5, asfl-1, mex-5, rpn-5, gfat-2, nfx-1, cpna-3, abi-1, vacl-14, meg-1, inx-14, samp-1, skn-1, imb-3, drp-1, zyg-9, Y57A10A.31, edc-3,
lin-41, daz-1, fem-2, fcho-1, hxk-1, ntl-2.2, tsen-54, rpt-1, gpd-4, puf-8, nasp-2, glh-2, cec-10, mre-11, tbcd-1, tdpt-1, sel-5, cdc-48.1, elli-1, inx-22, imb-2, lin-36, cyp-31A3, vps-35, C01F1.6,
app-1, dro-1, dagl-2, szy-4, spn-4, uba-1, zwl-1, sqv-2, par-4, mex-1, nos-1, hop-1, pold-1, oma-2, unc-71, cdc-25.1, rpn-9, mei-2, cyb-2.2, gfat-1, xpb-1, lst-4, sqv-7, dna-2, pygl-1,
vha-7, cyld-1, hrpk-1, meg-2, mrp-7, ntl-3, gon-14, cye-1, acly-2, rsa-2, clk-2, tdc-1, hpo-9, vbh-1, plk-1, exo-3, rml-1, rnp-8, rbg-3, T04A8.7, wago-4, cept-2, tpxl-1, rpn-1, gla-3
